# Activation of AMPK downstream of NMDARs

Organism: Homo sapiens
Source: miEAA, miRPathDB Reactome mature

microRNAs (7):
hsa-miR-5696, hsa-miR-664b-3p, hsa-miR-579-3p, hsa-miR-382-3p, hsa-miR-4729, hsa-miR-1915-5p, hsa-miR-4715-3p
